Organism: Homo sapiens
Source: Enrichr library Rummagene kinases
Set type: gene sets mined from supplementary tables of open-access papers
Resource: https://rummagene.com/

Genes (13):
CDCA7, ATAD2, MRTFB, TACC1, LAMA3, AKT3, FNDC3A, CEP57, ABHD2, TWF1, EPHA4, LUZP1, VANGL1

Gene list: PMC3369932-pgen.1002751.s017.pdf-0-PKN2 PKN2
Study: PMC3369932
